GO term: regulation of protein catabolic process at presynapse, modulating synaptic transmission
Species: Rattus norvegicus
Database: Gene Ontology annotations
Description: Any process that modulates synaptic transmission by regulating a catabolic process occurring at a presynapse.
Identifier: GO:0099575
Parent terms: is a regulation of protein catabolic process; is a presynaptic modulation of chemical synaptic transmission
Aspect: biological process
Evidence codes: ISO sequence orthology

Genes annotated directly (1):
- Fbxl20 (F-box and leucine-rich repeat protein 20): involved in, ISO
